Organism: Macaca mulatta
Source: Gene Ontology annotations
Aspect: biological process
Evidence codes: IEA electronic annotation

Genes annotated directly (1):
- MRGPRX1 (MAS-related GPR, member X1): involved in, IEA

GO term: response to chloroquine
Any process that results in a change in state or activity of a cell or an organism (in terms of movement, secretion, enzyme production, gene expression, etc.) as a result of a chloroquine stimulus.
Identifier: GO:1902349
Parent terms: is a response to nitrogen compound
